Compounds and their targets, Probes & Drugs
Organism: Homo sapiens

ITURELIX: GNRHR (antagonist; biochemical pActivity 9.22)
IN-3: GNRHR (antagonist; biochemical pActivity 9.22; cellular pActivity 8.14)
ganirelix: GNRHR (antagonist; biochemical pActivity 9.3; cellular pActivity 8.44; drug target)
ABARELIX: GNRHR (antagonist; biochemical pActivity 9.3; cellular pActivity 8.46; drug target)
antarelix: GNRHR (antagonist; biochemical pActivity 9.6)
merigolix: GNRHR (antagonist; biochemical pActivity 9.6)
[125I]cetrorelix: GNRHR (antagonist; biochemical pActivity 9.7)
ASP-1707: GNRHR (antagonist; drug target)
ORG-30850: GNRHR (biochemical pActivity 10.48)
A-75998: GNRHR (biochemical pActivity 10.5)
PD119552: GNRHR (biochemical pActivity 5.72); EDNRA (biochemical pActivity 6.92); EDNRB (biochemical pActivity 6.92)
PD187882: GNRHR (biochemical pActivity 8.22)
GnRH antagonist 2: GNRHR (biochemical pActivity 8.3); GNRHR2 (biochemical pActivity 9.24)
PRAZARELIX: GNRHR (biochemical pActivity 8.8; cellular pActivity 8.85)
[D-Gln3,Ncy(SO2,isopropyl)7]acyline: GNRHR (cellular pActivity 5.42)
[D-Gln3,D-Ncy(SO2,isopropyl)7]acyline: GNRHR (cellular pActivity 5.7)
[D-Gln3,D-Ncy(SO,isopropyl)7]acyline: GNRHR (cellular pActivity 7.07)
[D-Gln3,D-Ncy(isopropyl)7]acyline: GNRHR (cellular pActivity 7.41)
[D-Ncy(methyl)4]acyline: GNRHR (cellular pActivity 7.6)
[D-Gln3,Ncy(SO,isopropyl)7]acyline: GNRHR (cellular pActivity 7.89)
[D-Lys6]-LH-RH: GNRHR (cellular pActivity 7.98)
[D-Ncy(SO,methyl)4]acyline: GNRHR (cellular pActivity 8.16)
[D-Gln3,Ncy(isopropyl)7]acyline: GNRHR (cellular pActivity 8.21)
[Ncy(SO,methyl)4]acyline: GNRHR (cellular pActivity 8.34)
[D-Dap(CO-NH-OH)3]degarelix: GNRHR (cellular pActivity 8.46)
[4Aph(CO-NH-(C2H4O)2-C2H5)5]degarelix: GNRHR (cellular pActivity 8.5)
[D-Dap(CO-NH-OCH3)3]degarelix: GNRHR (cellular pActivity 8.5)
[D-Ncy(SO,isopropyl)7]acyline: GNRHR (cellular pActivity 8.52)
[D-Dab(CO-NH-OH)3]degarelix: GNRHR (cellular pActivity 8.57)
[Ncy(2-naphthyl)1]acyline: GNRHR (cellular pActivity 8.66)
[D-Dab(CO-NH-OCH3)3]degarelix: GNRHR (cellular pActivity 8.77)
[Ncy(methyl)4]acyline: GNRHR (cellular pActivity 8.92)
[Ncy(SO,isopropyl)7]acyline: GNRHR (cellular pActivity 8.92)
PD178578: GNRHR (cellular pActivity 8.97)
PD178584: GNRHR (cellular pActivity 9.04)
[D-4Aph(CO-NH-(C2H4O)2-C2H5)6]degarelix: GNRHR (cellular pActivity 9.06)
[Ncy(SO,methyl)10]acyline: GNRHR (cellular pActivity 9.06)
[4Aph(CO-NH-OH)5]degarelix: GNRHR (cellular pActivity 9.07)
[D-Ncy(SO,methyl)10]acyline: GNRHR (cellular pActivity 9.08)
[D-4Aph(CO-NH-OH)6]degarelix: GNRHR (cellular pActivity 9.09)
